# congenital myasthenic syndrome 7

Organism: Homo sapiens
Source: Alliance of Genome Resources disease annotations
Evidence codes: IAGP association of genotype and phenotype; IEA electronic annotation

A congenital myasthenic syndrome characterized by autosomal dominant inheritance of presynaptic defects with onset of symptoms in early childhood that has material basis in heterozygous mutation in the SYT2 gene on chromosome 1q32.

Associated genes (4):
- SYT1 (synaptotagmin 1): implicated via orthology, IEA based on Syt1 (Dme)
- SYT2 (synaptotagmin 2): implicated via orthology, IEA based on Syt1 (Dme) | implicated, IAGP
- SYT5 (synaptotagmin 5): implicated via orthology, IEA based on Syt1 (Dme)
- SYT8 (synaptotagmin 8): implicated via orthology, IEA based on Syt1 (Dme)

Identifier: DOID:0110659
Synonyms: CMS7; congenital myasthenic syndrome 7 presynaptic; congenital presynaptic myasthenic syndrome with or without motor neuropathy; MYSPC
Parent terms: is a autosomal dominant disease; is a congenital myasthenic syndrome
